BL239 (RAD17)
Homo sapiens, Harmonizome dataset NURSA Protein Complexes

Set type: protein complex
Association: protein-protein complex associations by identification of protein in complex recovered using IP-MS
Measurement: protein complex by immuno-precipitation followed by mass spectrometry

Genes (456):
KDM1A, TOP2A, NIP7, RPL14, CALML3, PRPF40A, CDSN, S100A9, H2BC10, RPL12, NHP2, EXOSC7, RPS3A, DARS1, DHX37, SSRP1, FLNA, NOP56, TAF4, SF3B1, NAT10, NOLC1, S100A8, CNOT9, TYMP,
COIL, CPS1, SEPTIN9, POLR1F, RPL10A, FRG1, RPL10, POLR1B, ETNK2, PRDX2, H2AC8, PRDX1, LYAR, U2AF2, C12orf43, LMNA, FNBP4, RPS14, GCN1, TRMT112, DNM2, ZMYND8, HSPB1, HNRNPF, RPL18,
CD2BP2, HNRNPC, PUF60, RPL7A, PGK1, TKT, ELOA, TMPO, RAD17, CDC5L, CMAS, SPTAN1, TP53BP1, TBL3, ENO1, TUBA4A, HDAC2, EIF4A2, H4C16, SART3, HSPA1B, SEPTIN2, RBBP4, IMP3, EXOSC1,
SMARCE1, RBM39, CPSF6, ZFP91, NUP155, RPL31, ANXA2, RPL8, HCFC1, SERPINB3, RPS4Y1, RPL13, CCDC137, SNRPE, SF3B2, EBNA1BP2, LGALS7, RPL27, HSP90AB1, RPS27A, HNRNPL, SNRPD2, FUS, CORO1C, SNRPD3,
MYO1F, HNRNPK, SF3B3, EIF4A3, CKMT1B, PSIP1, NPM1, DNAJC9, HNRNPU, RPS8, IARS1, CSNK2A2, SERPINB13, LAS1L, WTAP, DDX55, CRBN, EIF2S1, TUBB4B, SMARCA5, KIF5C, MAGED2, S100A7, U2AF1, THOC6,
PCMT1, H1-10, SFN, EXOSC8, ESPL1, DYNC1H1, ELOB, HSPA1L, HNRNPA3, RPL37A, DDX52, ELOC, NOL11, HSPA6, RPL23, YBX1, TBL1XR1, KPNA2, CSTA, EIF2S3, POLR1C, PTBP1, ORC1, RFC4, TOP2B,
RPL30, RPLP0, RPS6, IQGAP1, SMARCD3, MYL6, HNRNPM, RIF1, PABPC1, RPL3, PHGDH, KHSRP, DDB1, PLRG1, IFI16, SNRNP40, CSNK2A1, CLTCL1, ELAVL1, ZC3H18, H2AC18, HUS1, RPS17, AP2B1, RFC5,
HSPA8, HNRNPA2B1, NOP58, DIDO1, ZNF148, RPL4, S100A7A, RBM25, JUP, NUP43, GAR1, SMARCA4, CSTF3, WDR3, HNRNPH3, AHNAK, VIRMA, DEK, GTF3C2, GTF2I, RPS15, NUMA1, PRPF8, CLASP2, DSG1,
HSPA5, RPL9, RPL35, CCT6A, EEF1D, TARDBP, POLR1D, SNRPN, RPL29, PNO1, RPL6, SERPINB4, CCT2, RPS23, C8orf33, HSPA9, EXOSC4, ISY1, RARS1, OR11H6, SRSF7, SNU13, WDR82, HNRNPD, DDX23,
MTA2, EIF6, DMAP1, MVP, ARID2, SNRPA1, PARP1, MATR3, CWC25, GAPDH, USP7, TUBB3, RPL22, RBM10, EXOSC9, PBRM1, PDXDC1, UTP4, RPLP2, EIF2S2, WDR5, SNRNP200, MEN1, POLDIP3, FNBP1L,
TAGLN2, POLR1E, HNRNPAB, PFN1, H1-3, SYNCRIP, RPL24, EXOSC5, ILF2, NONO, POLR1G, SMC3, RAVER1, FBXO28, RPS4X, ACTB, DHX9, TUBB, SART1, UBA5, HSP90AA1, SAR1A, RPL21, CLTA, DKC1,
HNRNPA1, CETN2, MAPRE1, PWP2, TPR, BACC1, DDX5, CTSD, RPS24, SF3B6, PRPF4, CSNK2B, DSP, DDX46, YBX3, ATAD5, EIF3L, G3BP1, NOP10, POLR2L, DDX24, ALYREF, HSPD1, SNRPG, RPL27A,
ABCF1, METAP2, RPS3, SNRPA, HNRNPH2, C1orf174, CETN3, BRIX1, DDX39A, SPATS2, EEF1B2P3, CCT4, PRPF19, WDR43, RPS7, LOC653155, RPL19, WDR36, ILF3, EFTUD2, LUC7L3, TCOF1, UBTF, SNRPD1, PHF8,
PCBP1, PCK1, SFPQ, RPL7, MDC1, RPS25, DMD, CWC15, RPS18, RFC2, FIP1L1, TUBA3E, HDAC1, DEF8, RPL11, RPS16, INO80B, SRPK1, DDX17, POLR2E, DYNLL1, RUVBL1, LCN2, TUBB6, TRIM28,
NUDT21, CBX3, EXOSC10, PPIL1, MRE11, RRP1, CALM3, EEF1A1, RFC3, DDX21, N4BP2L2, KCNQ4, USP39, FBL, ALDOA, NSUN5, POLR2H, CAPN1, MRPL49, AP2A1, CALML5, CCT3, TLE3, GATAD2A, CHTOP,
HEATR1, NSD2, CLTC, GTF2H1, NUSAP1, RPL28, GTF2H4, SIN3A, PSME3, RUVBL2, ACTL6A, RPS15A, RACGAP1, RPL5, FLNB, EEF1G, HNRNPR, RAB1B, KLF5, NOP2, PRPF31, NUCLEOLIN, ARG1, NIFK, EXOSC2,
NLN, YWHAZ, RPL23A, HRNR, PCBP2, PRKDC, RPS11, VIM, EIF5B, DHX15, NOP9, EXOSC3, ACTC1, KNOP1, BCAS2, SRP14, SKP1, MTREX, RPS13, TAF10, CHD4, TRIP13, CLIC1, PCNA, POLR1A,
SEPTIN6, SPTBN1, EEF1A2, TOP1, TOP1MT, RBM15B, RPLP1, RPSA, EPRS1, SHKBP1, FABP5, MKI67, EIF4A1, HTATSF1, DDX47, SUPT16H, DDX3Y, RPL15, KCTD3, HNRNPA0, TSR1, DCD, PAF1, RAD9A, PKM,
RFC1, TUBA1B, DDX19A, EXOSC6, SMARCC2, ERCC3
